Organism: Homo sapiens
Source: Harmonizome dataset ENCODE Transcription Factor Binding Site Profiles (part 3 of 3)
Set type: transcription factor binding site profile
Association: gene-transcription factor binding site profile associations by binding of transcription factor near transcription start site of gene in cell line
Measurement: transcription factor DNA-binding by ChIP-seq

Genes, continued:
PRKAB1, PRKAB2, PRKAG1, PRKCA, PRKCB, PRKCD, PRKCE, PRKCG, PRKCH, PRKCQ, PRKCSH, PRKCZ, PRKD1, PRKX, PRKY, PRLHR, PRLR, PRMT1, PRMT2, PRMT2IP, PRMT3, PRMT5, PRND, PRNP, PRNT,
PROC, PROCA1, PRODH2, PROKR1, PROS1, PROX1, PROZ, PRPF18, PRPF38A, PRPF38B, PRPF4, PRPF40A, PRPF40B, PRPF6, PRPH, PRPS1, PRR14, PRR14L, PRR15, PRR16, PRR23B, PRR5, PRR5-ARHGAP8, PRR7, PRRC2C,
PRRT1, PRRX1, PRSS12, PRSS22, PRSS27, PRSS30P, PRSS33, PRSS35, PRSS41, PRSS48, PRSS50, PRSS56, PRUNE1, PRXL2C, PSCA, PSD3, PSENEN, PSG1, PSG10P, PSG11, PSG2, PSG3, PSG5, PSG6, PSG7,
PSG8, PSG9, PSMA1, PSMA7, PSMB10, PSMB4, PSMB7, PSMB8, PSMC3IP, PSMC4, PSMC5, PSMD1, PSMD11, PSMD14, PSMD3, PSMD6, PSMD8, PSMD9, PSMF1, PSMG2, PSMG4, PSORS1C2, PSRC1, PSTK, PSTPIP2,
PTBP3, PTCD2, PTCHD1, PTDSS2, PTEN, PTGDS, PTGER1, PTGES2, PTGR1, PTH2, PTH2R, PTHLH, PTK2, PTK6, PTMA, PTMS, PTP4A2, PTPA, PTPN11, PTPN14, PTPN18, PTPN6, PTPN9, PTPRA, PTPRCAP,
PTPRE, PTPRF, PTPRK, PTPRM, PTPRT, PTPRU, PTRHD1, PTTG1IP, PUDP, PUM2, PURA, PUS7L, PVR, PVRIG, PWWP2B, PXDNL, PXK, PXN, PXT1, PXYLP1, PYCARD, PYCR3, PYGB, PYGL, PYGO2,
PYM1, PYROXD1, PZP, QDPR, QPCT, QPCTL, QRFP, QRICH1, QSER1, QTRT1, R3HCC1, RAB11A, RAB11FIP2, RAB11FIP3, RAB12, RAB13, RAB14, RAB1A, RAB1B, RAB20, RAB21, RAB24, RAB27A, RAB2B, RAB32,
RAB33B, RAB39B, RAB3A, RAB3GAP1, RAB3IP, RAB4A, RAB5IF, RAB8A, RAB9A, RABAC1, RABGEF1, RABGGTA, RAC3, RACK1, RAD17, RAD21L1, RAD50, RAD51D, RAD51L3-RFFL, RAD52, RAD54B, RAD54L, RADIL, RAI1, RAI14,
RAI2, RALB, RALGAPA1, RALGAPB, RALGDS, RALYL, RAMP1, RAN, RANBP1, RANBP10, RANBP9, RANGAP1, RAP1GAP, RAP2C, RAPGEF3, RARS1, RASAL1, RASD1, RASGEF1A, RASGEF1B, RASGEF1C, RASGRF2, RASGRP1, RASGRP2, RASIP1,
RASL11A, RASSF3, RASSF5, RAVER1, RAVER2, RB1CC1, RBBP5, RBBP6, RBCK1, RBFA, RBIS, RBM10, RBM15, RBM15B, RBM17, RBM18, RBM19, RBM22, RBM24, RBM25, RBM3, RBM38, RBM4, RBM45, RBM46,
RBM48, RBM4B, RBM8A, RBPJL, RBPMS, RCAN2, RCC2, RCCD1, RCOR1, RCOR2, RCOR3, RCVRN, RDH10, RDH5, REEP4, REEP5, RELCH, RELL2, RELN, RELT, REPS1, REREP3, RERG, RESF1, RET,
RETREG2, RETREG3, REV1, REX1BD, REXO1, RFESD, RFFL, RFK, RFPL2, RFPL3, RFXAP, RGCC, RGL2, RGMA, RGMB, RGP1, RGPD5, RGPD6, RGPD8, RGS10, RGS3, RGS4, RGS6, RGS7BP, RGS9,
RHBDL1, RHBDL2, RHBDL3, RHCG, RHEB, RHEBL1, RHOC, RHOF, RHOG, RHOJ, RHOQ, RHOT1, RHOT2, RHOV, RIBC1, RICTOR, RIF1, RIGI, RILP, RILPL1, RIMS3, RIN1, RIN2, RINL, RINT1,
RIOK1, RIPK4, RIPOR3, RIT1, RLIM, RMC1, RMDN1, RMRP, RNASE1, RNASE7, RNASEH2B, RNASEH2C, RND1, RND2, RND3, RNF122, RNF123, RNF125, RNF126, RNF128, RNF139, RNF141, RNF144A, RNF146, RNF150,
RNF152, RNF207, RNF208, RNF214, RNF215, RNF216, RNF216P1, RNF217-AS1, RNF224, RNF24, RNF39, RNF43, RNF44, RNF7, RNLS, RNPEPL1, RNU12, RNU4ATAC, RNU5D-1, RNU5E-1, ROBO2, ROBO3, ROBO4, ROM1, ROMO1,
ROPN1, ROR1, ROR2, RORC, RP9, RP9P, RPAP3, RPGR, RPH3AL, RPIA, RPL10, RPL10A, RPL10L, RPL11, RPL18A, RPL22L1, RPL23A, RPL23AP82, RPL26, RPL26L1, RPL27, RPL28, RPL30, RPL32, RPL32P3,
RPL35, RPL36, RPL36A, RPL36A-HNRNPH2, RPL38, RPL39, RPL39L, RPL41, RPL5, RPL7, RPLP0, RPLP2, RPN2, RPP14, RPP25L, RPP30, RPP40, RPRM, RPRML, RPS14, RPS15, RPS17, RPS19, RPS19BP1, RPS2,
RPS20, RPS26, RPS27L, RPS28, RPS29, RPS3, RPS3A, RPS4X, RPS4Y2, RPS5, RPS6KA1, RPS6KA5, RPSA, RPUSD2, RRAD, RRAGA, RRAGB, RRBP1, RRH, RRM2, RRN3P1, RRP1, RRP8, RRP9, RRS1,
RS1, RSAD1, RSF1, RSKR, RSL24D1, RSPH10B, RSPH10B2, RSPH3, RSPH4A, RSPH6A, RSRP1, RTCB, RTKN, RTL9, RTN2, RTN4, RTN4R, RTN4RL1, RTN4RL2, RTP3, RUBCN, RUBCNL, RUFY2, RUFY4, RUNDC1,
RUSC1-AS1, RUSC2, RUVBL2, RWDD3, RXFP3, RXRA, RYR2, RYR3, S100A1, S100P, SAA3P, SAAL1, SACK1D, SACK1H, SAE1, SAMD1, SAMD10, SAMD4A, SAMD4B, SAMD5, SAMM50, SAP25, SAR1B, SARAF, SARM1,
SARS2, SART3, SAT1, SATB2, SATL1, SAXO4, SAXO5, SAXO6, SBDS, SBDSP1, SBF1, SBK2, SCAF11, SCAF4, SCAF8, SCAI, SCAND1, SCAND3, SCAP, SCARA5, SCARB1, SCARF2, SCARNA11, SCARNA16, SCARNA2,
SCARNA20, SCG2, SCGB1C1, SCGB2A1, SCGB2A2, SCGB2B3P, SCMH1, SCML2, SCN2A, SCN3A, SCN3B, SCN5A, SCN8A, SCNN1A, SCNN1G, SCO1, SCO2, SCRIB, SCRN2, SCUBE2, SDC1, SDC2, SDCBP2, SDF2L1, SDF4,
SDHA, SDHAF1, SDHAF2, SDHAF3, SDHAP3, SDHC, SDHD, SDK1, SDK2, SEBOX, SEC11C, SEC13, SEC14L1, SEC14L5, SEC22A, SEC22C, SEC24B, SEC24B-AS1, SEC31B, SEC61A2, SEC62, SECISBP2, SECISBP2L, SECTM1, SEH1L,
SELENOM, SELENON, SELENOS, SELENOV, SELL, SEMA3C, SEMA3F, SEMA3G, SEMA4C, SEMA5A, SEMA5B, SEMA6A, SEMA6B, SENP3, SENP3-EIF4A1, SEPHS2, SEPT5-GP1BB, SEPTIN10, SEPTIN11, SEPTIN12, SEPTIN2, SEPTIN4, SEPTIN6, SEPTIN7, SEPTIN8,
SEPTIN9, SERF2, SERGEF, SERHL2, SERINC3, SERINC4, SERPINA11, SERPINA5, SERPINA7, SERPINB1, SERPIND1, SERPINE1, SERPINE2, SERTAD1, SERTAD2, SERTAD3, SETBP1, SETD1A, SETD2, SETDB1, SETDB2, SEZ6L, SEZ6L2, SF3A2, SF3A3,
SFI1, SFN, SFR1, SFRP4, SFTPA1, SFTPA2, SFXN2, SFXN3, SFXN4, SGCE, SGCZ, SGF29, SGMS1, SGO2, SGPL1, SGPP1, SGSM2, SGTA, SH2B1, SH2B3, SH2D3A, SH2D3C, SH2D4A, SH2D5, SH2D6,
SH3BGRL3, SH3BP1, SH3BP5L, SH3GL1, SH3GLB1, SH3GLB2, SH3KBP1, SH3PXD2B, SH3RF1, SH3RF3, SHARPIN, SHB, SHBG, SHC1, SHC4, SHROOM1, SHTN1, SIAH2, SIDT1, SIGIRR, SIGLECL1, SIK1, SIK2, SIK3, SIPA1,
SIRPD, SIRT4, SIRT5, SIX1, SIX5, SKI, SKIL, SKP1, SLC10A3, SLC11A2, SLC12A4, SLC12A5, SLC12A9, SLC13A2, SLC13A5, SLC14A1, SLC14A2, SLC15A4, SLC16A1, SLC16A14, SLC16A2, SLC16A5, SLC16A6, SLC16A9, SLC17A1,
SLC17A5, SLC17A9, SLC18A1, SLC18B1, SLC1A5, SLC20A1, SLC20A2, SLC22A11, SLC22A17, SLC22A23, SLC22A8, SLC23A2, SLC23A3, SLC24A3, SLC25A1, SLC25A10, SLC25A15, SLC25A17, SLC25A19, SLC25A22, SLC25A23, SLC25A24, SLC25A29, SLC25A30, SLC25A34,
SLC25A35, SLC25A37, SLC25A38, SLC25A4, SLC25A42, SLC25A44, SLC25A45, SLC25A48, SLC25A5, SLC25A5-AS1, SLC25A51, SLC26A2, SLC26A4, SLC26A5, SLC26A6, SLC27A2, SLC27A4, SLC28A1, SLC28A2, SLC29A1, SLC29A3, SLC2A10, SLC2A11, SLC2A13, SLC2A3,
SLC2A4, SLC2A8, SLC30A1, SLC30A10, SLC30A3, SLC30A4, SLC30A5, SLC31A2, SLC32A1, SLC33A2, SLC34A1, SLC35B1, SLC35B2, SLC35E2A, SLC35E2B, SLC35E4, SLC35F1, SLC35G2, SLC36A1, SLC37A2, SLC37A4, SLC38A10, SLC38A4, SLC38A5, SLC39A1,
SLC39A13, SLC39A14, SLC39A5, SLC39A8, SLC43A2, SLC44A1, SLC44A3, SLC46A1, SLC46A2, SLC47A2, SLC48A1, SLC4A1, SLC4A2, SLC4A3, SLC4A4, SLC4A8, SLC4A9, SLC52A3, SLC5A10, SLC5A11, SLC5A3, SLC5A5, SLC5A9, SLC60A1, SLC60A2,
SLC61A1, SLC66A3, SLC67A1-AS, SLC6A10P, SLC6A17, SLC6A4, SLC6A6, SLC6A8, SLC6A9, SLC7A2, SLC7A6, SLC7A7, SLC7A9, SLC9A1, SLC9A4, SLC9A5, SLC9A7, SLC9C1, SLC9D1, SLCO3A1, SLCO4C1, SLFN5, SLFNL1, SLIRP, SLIRP-OT1,
SLIT3, SLITRK2, SLITRK5, SLURP1, SLX1A, SLX1A-SULT1A3, SLX1B, SLX1B-SULT1A4, SMAD2, SMAD3, SMAD4, SMAD7, SMAGP, SMARCA1, SMARCC2, SMARCD1, SMC1A, SMCO4, SMCP, SMG5, SMG7, SMG7-AS1, SMIM12, SMIM13, SMIM19,
SMIM29, SMIM3, SMIM45, SMIM5, SMIM7, SMIM8, SMNDC1, SMOC1, SMPD2, SMPD4, SMPDL3A, SMPX, SMS, SMTN, SMTNL2, SMYD3, SMYD5, SNAI1, SNAI2, SNAI3, SNAPC4, SNAPC5, SNAR-A1, SNAR-A12, SNAR-A13,
SNAR-A2, SNAR-B1, SNAR-B2, SNAR-C4, SNAR-D, SNAR-E, SNAR-F, SNAR-G1, SNAR-G2, SNAR-H, SNAR-I, SNHG11, SNHG12, SNHG20, SNHG29, SNHG5, SNHG7, SNHG9, SNORA10, SNORA13, SNORA16A, SNORA17A, SNORA17B, SNORA24, SNORA33,
SNORA37, SNORA44, SNORA48, SNORA52, SNORA6, SNORA61, SNORA64, SNORA70, SNORA71D, SNORA71E, SNORA78, SNORA7A, SNORA80B, SNORA84, SNORC, SNORD100, SNORD101, SNORD111B, SNORD114-20, SNORD114-21, SNORD114-22, SNORD114-23, SNORD115-47, SNORD115-48, SNORD116-25,
SNORD124, SNORD126, SNORD139, SNORD15A, SNORD1C, SNORD32A, SNORD33, SNORD34, SNORD35A, SNORD36A, SNORD36C, SNORD42A, SNORD42B, SNORD4A, SNORD4B, SNORD50A, SNORD50B, SNORD54, SNORD60, SNORD8, SNORD83A, SNORD95, SNRNP27, SNRNP40, SNRPC,
SNRPD1, SNRPD2, SNRPE, SNTA1, SNTG1, SNUPN, SNW1, SNX1, SNX10, SNX13, SNX15, SNX16, SNX17, SNX18, SNX19, SNX25, SNX29P1, SNX33, SOAT1, SOCS1, SOCS2, SOCS3, SOD2, SOD3, SOFU1,
SOHLH1, SORCS2, SORCS3, SORL1, SORT1, SOS1, SOST, SOWAHC, SOWAHD, SOX10, SOX13, SOX17, SOX18, SOX9, SP1, SP5, SP8, SP9, SPACDR, SPAG1, SPAG11B, SPAG4, SPAG8, SPAG9, SPANXA2-OT1,
SPART-AS1, SPAST, SPATA13, SPATA2, SPATA20, SPATA24, SPATA2L, SPATA31C1, SPATA31C2, SPATA31E1, SPDL1, SPECC1, SPECC1L, SPEF1, SPEF2, SPEG, SPG11, SPG7, SPHK1, SPI1, SPICE1, SPIDR, SPIN1, SPIN2A, SPIN2B,
SPMIP4, SPMIP8, SPN, SPNS1, SPO11, SPOCD1, SPOCK1, SPP1, SPPL3, SPR, SPRED1, SPRN, SPRR1B, SPRTN, SPRY1, SPRYD4, SPRYD7, SPSB2, SPSB4, SPTB, SPTLC2, SPTLC3, SPTSSB, SQLE, SQOR,
SQSTM1, SRBD1, SRC, SRCIN1, SRD5A3, SRF, SRGAP1, SRGAP3, SRP9, SRPK3, SRPX, SRRM1, SRRM3, SRRM4, SRRM5, SRSF10, SRSF11, SRSF4, SRSF8, SRSF9, SRXN1, SS18L1, SSBP1, SSBP3, SSBP4,
SSH2, SSNA1, SSRP1, SSTR5, SSU72, SSX2IP, SSX5, ST13P4, ST14, ST3GAL5, ST6GAL1, ST6GALNAC2, ST6GALNAC4, ST7L, ST8SIA1, ST8SIA5, STAG1, STAG2, STAM2, STAMBP, STAMBPL1, STARD10, STARD3, STARD6, STARD9,
STAT6, STAU2, STBD1, STC2, STEAP1, STEAP1B, STEAP2, STIM1, STIM2, STING1, STIP1, STK10, STK11, STK17A, STK25, STK26, STK3, STK32B, STK38, STK38L, STK39, STK4, STK40, STKLD1, STMP1,
STN1, STOML1, STOX1, STPG1, STPG2, STRA13, STRA8, STRIP2, STT3B, STUB1, STUM, STX10, STX11, STX16, STX16-NPEPL1, STX1B, STX2, STX3, STX8, STXBP3, STXBP4, STYK1, SUCLA2, SUDS3, SUFU,
SUGCT, SUGP1, SUGP2, SUGT1, SUGT1P3, SULF2, SULT1A2, SULT6B1, SUMF2, SUMO3, SUN1, SUN5, SUOX, SUPT20HL2, SUPT3H, SURF1, SURF2, SURF4, SUSD2, SUSD6, SUZ12P1, SV2B, SVBP, SVIL, SVIP,
SWAP70, SYBU, SYCE3, SYK, SYMPK, SYN1, SYN3, SYNGAP1, SYNGR1, SYNGR2, SYNJ2, SYNM, SYNPO2, SYNRG, SYS1, SYS1-DBNDD2, SYT11, SYT12, SYT17, SYT7, SYT8, SYTL2, TAB1, TACC2, TACC3,
TACR1, TADA2B, TAF10, TAF12, TAF15, TAF1C, TAF3, TAF6L, TAF7, TAF9, TAF9B, TAFA2, TAFA3, TAFA4, TAFA5, TAFAZZIN, TAGAP, TAGLN, TALDO1, TAMM41, TANGO2, TANGO6, TARBP2, TARS3, TAS1R1,
TAS2R38, TAS2R60, TASOR2, TATDN1, TBC1D10A, TBC1D10B, TBC1D14, TBC1D19, TBC1D20, TBC1D21, TBC1D22B, TBC1D24, TBC1D25, TBC1D2B, TBC1D4, TBC1D7, TBC1D8, TBC1D9, TBC1D9B, TBL1X, TBPL1, TBR1, TBX1, TBX10, TBX18,
TBX2, TBX21, TBX3, TBX6, TCAF1, TCAF2, TCAIM, TCAM1P, TCEA2, TCEAL1, TCEANC, TCEANC2, TCERG1, TCERG1L, TCF12, TCF3, TCF7L1, TCFL5, TCHP, TCN2, TCP11, TCP11L1, TCP11L2, TCTN3, TDP1,
TDP2, TDRD12, TDRD3, TDRD7, TDRKH, TEAD2, TECPR1, TECTA, TEDC1, TEF, TEKT4, TELO2, TEN1, TEN1-CDK3, TENT5A, TERC, TESC, TESK1, TESMIN, TEX11, TEX13A, TEX19, TEX22, TEX26, TEX261,
TEX264, TEX35, TEX55, TF, TFAM, TFAP2A, TFAP2C, TFAP4, TFDP1, TFE3, TFEB, TFG, TFIP11, TGFA, TGFB1, TGFB1I1, TGFB3, TGFBI, TGM2, TH, THADA, THAP10, THAP11, THAP12, THAP2,
THAP3, THAP8, THBD, THBS1, THBS3, THEM4, THEM6, THOC2, THOC5, THPO, THRA, THRAP3, THRB, THUMPD1, TIGD2, TIGD3, TIGD4, TIGD6, TIMCC, TIMM22, TIMM23, TIMM44, TIMM8B, TIMP1, TINF2,
TIPARP, TIPARP-AS1, TIPE2, TIPRL, TJP1, TK1, TK2, TLCD1, TLCD3B, TLCD4-RWDD3, TLE1, TLE3, TLL2, TLN1, TLN2, TLR1, TLR10, TLR3, TLR6, TM2D3, TM4SF18, TM4SF20, TM7SF2, TM7SF3, TMA16,
TMBIM1, TMBIM4, TMBIM6, TMC4, TMC7, TMCC2, TMCC3, TMCO1, TMCO4, TMCO6, TMED1, TMED3, TMEM102, TMEM105, TMEM106A, TMEM106B, TMEM106C, TMEM114, TMEM116, TMEM119, TMEM121, TMEM121B, TMEM127, TMEM129, TMEM131L,
TMEM134, TMEM135, TMEM141, TMEM145, TMEM150A, TMEM150C, TMEM158, TMEM161A, TMEM167B, TMEM170A, TMEM175, TMEM179B, TMEM18, TMEM184A, TMEM185A, TMEM185B, TMEM186, TMEM191C, TMEM192, TMEM200B, TMEM200C, TMEM201, TMEM205, TMEM208, TMEM216,
TMEM217, TMEM221, TMEM229B, TMEM230, TMEM234, TMEM238, TMEM239, TMEM242, TMEM243, TMEM250, TMEM255A, TMEM255B, TMEM258, TMEM260, TMEM266, TMEM267, TMEM272, TMEM31, TMEM38A, TMEM39B, TMEM41A, TMEM41B, TMEM42, TMEM43, TMEM44,
TMEM50A, TMEM50B, TMEM51, TMEM51-AS1, TMEM52, TMEM59, TMEM60, TMEM63A, TMEM63B, TMEM64, TMEM65, TMEM74B, TMEM79, TMEM80, TMEM82, TMEM92, TMEM95, TMOD1, TMOD4, TMPO, TMPRSS9, TMSB15A, TMSB15B, TMSB4Y, TMT1B,
TMTC2, TMTC4, TMX4, TNFAIP1, TNFAIP2, TNFAIP3, TNFAIP8L2-SCNM1, TNFRSF10A, TNFRSF10A-DT, TNFRSF10C, TNFRSF10D, TNFRSF11A, TNFRSF12A, TNFRSF13C, TNFRSF14, TNFRSF18, TNFRSF19, TNFRSF21, TNFRSF25, TNFRSF9, TNFSF12, TNFSF12-TNFSF13, TNFSF13, TNFSF13B, TNIK,
TNK1, TNNI2, TNNT2, TNNT3, TNR, TNS1, TNS2, TNS3, TNS4, TOE1, TOLLIP, TOM1L1, TOMM20L, TOMM22, TOMM40L, TOMM6, TOMM7, TONSL, TOP1P1, TOP2A, TOPBP1, TOR2A, TOR4A, TOX, TOX3,
TOX4, TP53, TP53BP1, TP53BP2, TP53I11, TP53I13, TP53I3, TP53INP2, TPBG, TPD52L1, TPD52L2, TPGS1, TPGS2, TPH2, TPI1, TPM4, TPMT, TPP1, TPPP, TPPP3, TPR, TPRA1, TPRG1L, TPST1, TPT1,
TPTE2P1, TPTE2P6, TPX2, TRA2B, TRABD2A, TRADD, TRAF2, TRAF4, TRAF6, TRAF7, TRAM1, TRAM2, TRAPPC10, TRAPPC12, TRAPPC14, TRAPPC2L, TRAPPC3, TRAPPC5, TRAPPC6A, TRDMT1, TREH, TREX1, TRH, TRIB1, TRIB2,
TRIB3, TRIL, TRIM11, TRIM13, TRIM14, TRIM17, TRIM3, TRIM38, TRIM4, TRIM45, TRIM46, TRIM47, TRIM5, TRIM52, TRIM65, TRIM8, TRIO, TRIP10, TRIR, TRMO, TRMT112, TRMT13, TRMT2A, TRNP1, TRO,
TRPC1, TRPC3, TRPC4, TRPC4AP, TRPC7, TRPT1, TRPV2, TRRAP, TSACC, TSC2, TSC22D2, TSC22D3, TSC22D4, TSEN2, TSEN34, TSEN54, TSFM, TSGA10, TSGA10IP, TSHR, TSKS, TSKU, TSLIG3C, TSNAXIP1, TSPAN12,
TSPAN14, TSPAN15, TSPAN16, TSPAN17, TSPAN33, TSPAN4, TSPAN6, TSPAN7, TSPEAR-AS2, TSPOAP1, TSPYL1, TSPYL6, TSR1, TSR2, TSSC4, TSSK6, TTC13, TTC19, TTC21B, TTC22, TTC28-AS1, TTC31, TTC33, TTC39A, TTC39B,
TTC3P1, TTC5, TTC7A, TTC7B, TTC9B, TTLL1, TTLL10, TTLL11, TTLL12, TTLL3, TTLL4, TTPAL, TTTY1, TTTY1B, TTTY21, TTTY21B, TTTY9A, TTYH1, TTYH2, TUBA1B, TUBB2A, TUBB2B, TUBB4B, TUBBP5, TUBE1,
TUBG1, TUBG2, TUBGCP2, TUBGCP3, TUBGCP4, TUBGCP5, TUFM, TULP2, TWF1, TWF2, TWNK, TWSG1, TXNDC16, TXNDC9, TXNL4A, TXNRD1, TYRO3, TYSND1, TYW1, TYW1B, TYW2, TYW3, TYW5, U2AF1, U2AF1L4,
U2AF2, UBA6, UBAC1, UBAC2, UBAC2-AS1, UBALD1, UBASH3B, UBC, UBE2A, UBE2E3, UBE2F, UBE2F-SCLY, UBE2G1, UBE2G2, UBE2L6, UBE2O, UBE2Q1, UBE2Q2P1, UBE2T, UBE2W, UBE2Z, UBE3A, UBE3D, UBE4B, UBFD1,
UBIAD1, UBL7, UBOX5, UBQLN1, UBQLN2, UBQLN3, UBQLN4, UBR2, UBR5, UBR7, UBTD2, UBTF, UBXN1, UBXN10, UBXN2B, UBXN4, UCHL3, UCK1, UCKL1, UCN2, UCP1, UFD1, UGDH, UGP2, UGT1A3,
UGT1A5, UGT2B15, UGT2B17, UIMC1, ULBP3, ULK2, ULK3, UMODL1-AS1, UNC119, UNC13B, UNC13D, UNC45A, UNC5B, UNC5CL, UNG, UNK, UNKL, UPB1, UPF1, UPK2, UPK3A, UQCC2, UQCC4, UQCC6, UQCR11,
UQCRB, UQCRC1, UQCRH, UQCRQ, URI1, URM1, UROC1, USB1, USF2, USH1G, USO1, USP1, USP12, USP13, USP15, USP2, USP21, USP22, USP25, USP27X, USP3, USP4, USP42, USP43, USP47,
USP48, USP53, UST, UTP14C, UTP23, UTP25, UTP3, UTP6, VAMP3, VAMP4, VANGL1, VASN, VASP, VAV2, VAV3, VBP1, VCF2, VCL, VCP, VDR, VEGFA, VEGFD, VEZF1, VEZT, VGLL2,
VIPAS39, VIRMA, VIT, VKORC1, VLDLR, VMA22, VMO1, VN1R2, VNN1, VNN3P, VOPP1, VPS13C, VPS13D, VPS18, VPS25, VPS26A, VPS28, VPS33A, VPS35, VPS35L, VPS36, VPS37A, VPS37B, VPS37D, VPS41,
VPS4A, VPS8, VSIG10L, VSIR, VSTM2B, VSTM2L, VSX1, VTA1, VTI1A, VTI1B, VTN, VTRNA1-1, VTRNA1-2, VTRNA1-3, VWA2, VWCE, WAPL, WARS1, WARS2, WAS, WASF1, WASHC5, WASL, WBP2, WBP4,
WDR18, WDR19, WDR20, WDR25, WDR3, WDR33, WDR38, WDR41, WDR44, WDR45, WDR5, WDR6, WDR62, WDR70, WDR73, WDR74, WDR75, WDR81, WDR82, WDR86, WDR88, WDR89, WDR90, WFDC10A, WFDC2,
WFDC3, WFDC6, WFDC9, WIPF2, WIPF3, WNK1, WNK4, WNT1, WNT10B, WNT11, WNT2B, WNT3A, WNT4, WNT6, WNT7A, WNT7B, WNT8A, WNT9A, WNT9B, WRAP73, WRNIP1, WSCD1, WSCD2, WWC1, WWC3,
WWOX, XAF1, XCR1, XDH, XIRP2, XKR8, XKR9, XPNPEP2, XPR1, XRCC5, XRN2, XTBD1, XXYLT1, XYLB, YAF2, YARS2, YBEY, YBX1, YDJC, YIF1A, YIPF6, YJU2, YKT6, YLPM1, YME1L1,
YOD1, YPEL2, YPEL5, YTHDC2, YTHDF1, YTHDF2, YWHAG, YY1, ZAR1L, ZBBX, ZBED3, ZBED6, ZBTB11, ZBTB17, ZBTB21, ZBTB33, ZBTB34, ZBTB39, ZBTB4, ZBTB42, ZBTB45, ZBTB47, ZBTB48, ZBTB7B, ZC3H10,
ZC3H12A, ZC3H12C, ZC3H12D, ZC3H13, ZC3H7A, ZC3H7B, ZC3HAV1, ZC3HAV1L, ZC4H2, ZCCHC12, ZCCHC17, ZCCHC18, ZCCHC4, ZCCHC8, ZCCHC9, ZDHHC1, ZDHHC13, ZDHHC14, ZDHHC16, ZDHHC18, ZDHHC21, ZDHHC22, ZDHHC5, ZDHHC6, ZDHHC8,
ZDHHC8BP, ZEB2, ZEB2-AS1, ZFAND4, ZFAND5, ZFAND6, ZFC3H1, ZFHX3, ZFP14, ZFP36L1, ZFP36L2, ZFP42, ZFP62, ZFP64, ZFP91, ZFP91-CNTF, ZFPM1, ZFTA, ZFTRAF1, ZFX, ZFY, ZFYVE1, ZFYVE28, ZFYVE9, ZGPAT,
ZGRF1, ZHX1, ZHX1-C8orf76, ZHX2, ZIC2, ZKSCAN1, ZMIZ1, ZMYM2, ZMYM3, ZMYND10, ZNF100, ZNF112, ZNF114, ZNF133, ZNF136, ZNF140, ZNF142, ZNF180, ZNF181, ZNF184, ZNF185, ZNF20, ZNF212, ZNF219, ZNF221,
ZNF234, ZNF236, ZNF248, ZNF25, ZNF250, ZNF251, ZNF256, ZNF263, ZNF266, ZNF268, ZNF274, ZNF275, ZNF280A, ZNF280B, ZNF280C, ZNF282, ZNF284, ZNF3, ZNF304, ZNF317, ZNF319, ZNF322, ZNF324, ZNF335, ZNF337,
ZNF34, ZNF341, ZNF346, ZNF354A, ZNF383, ZNF385D, ZNF398, ZNF416, ZNF417, ZNF419, ZNF425, ZNF436, ZNF436-AS1, ZNF438, ZNF439, ZNF440, ZNF442, ZNF449, ZNF45, ZNF460, ZNF462, ZNF48, ZNF490, ZNF491, ZNF503,
ZNF503-AS1, ZNF503-AS2, ZNF511, ZNF521, ZNF526, ZNF530, ZNF544, ZNF551, ZNF554, ZNF555, ZNF559, ZNF559-ZNF177, ZNF566, ZNF568, ZNF572, ZNF576, ZNF580, ZNF582, ZNF584, ZNF589, ZNF593, ZNF594, ZNF607, ZNF611, ZNF613,
ZNF616, ZNF619, ZNF620, ZNF638, ZNF639, ZNF652, ZNF664, ZNF664-RFLNA, ZNF670, ZNF670-ZNF695, ZNF674, ZNF675, ZNF684, ZNF691, ZNF692, ZNF697, ZNF7, ZNF70, ZNF700, ZNF703, ZNF706, ZNF737, ZNF746, ZNF747, ZNF763,
ZNF764, ZNF765, ZNF767P, ZNF768, ZNF77, ZNF771, ZNF772, ZNF775, ZNF777, ZNF778, ZNF781, ZNF783, ZNF785, ZNF786, ZNF787, ZNF788P, ZNF791, ZNF792, ZNF804A, ZNF805, ZNF808, ZNF813, ZNF814, ZNF821, ZNF829,
ZNF833P, ZNF837, ZNF839, ZNF843, ZNF847P, ZNF860, ZNF878, ZNF883, ZNHIT1, ZNHIT2, ZNRD2, ZNRF1, ZPBP, ZRANB2, ZSCAN10, ZSCAN12, ZSCAN2, ZSCAN20, ZSCAN21, ZSCAN25, ZSCAN29, ZSWIM4, ZSWIM6, ZSWIM7, ZSWIM8,
ZW10, ZXDA, ZXDB, ZXDC, ZYX, ZZZ3

Set: CTCF_HepG2_hg19_4
